Organism: Mus musculus
Source: miEAA, GO Annotations indirect mature

microRNAs (5):
- mmu-miR-128-3p
- mmu-miR-130a-3p
- mmu-miR-130b-3p
- mmu-miR-301a-3p
- mmu-miR-5135

microRNA set: response to growth hormone (GO:0060416)
